Transcription factor: LEUTX (leucine twenty homeobox)
Species: Homo sapiens
Database: ChEA3, Enrichr query co-occurrence library
Content: the 300 genes that most often appear with the factor in gene lists submitted for enrichment analysis

Co-occurring genes (297):
PRAMEF12, MRLN, ZSCAN4, PRAMEF11, HOOK2, MBD3L2, RFPL2, HHAT, FGFR1, CHD6, TRIM43, OSER1, CCNA1, CYP2F1, ALPG, MECOM, TRPM2, EGR1, TPRX1, NCOA3, HES2, PEG3, TRIM48, TRIM51, ZNF735,
ZIM3, TRIM49, NRXN2, TINAGL1, USP29, PRDM1, DCC, RFPL4B, CRH, SLC6A2, MYT1L, LGALS13, DLX2, BACH2, NFIA, SLC34A2, SCML4, FMO4, PRKCSH, SIM1, PAX2, ZNF716, PRAMEF1, DHX15, KCNMB3,
PDPK1, LELP1, TCHH, PRDM16, KLF17, FOXP2, RFPL4A, FOSB, TRIM29, IGFBP3, FOS, SERPINA4, MRTFA, PXDN, SLURP1, EFNA5, MUC16, TUBB8, EFNA2, GADD45B, PRDM14, DUSP29, PAK6, PRNP, SLC2A3,
TENM4, ASCL2, BARX2, TBX18, GPX7, ROBO1, DUSP12, ZNF280A, CFAP47, CLCF1, KALRN, LRIG1, PTP4A3, CXXC5, CXCR4, NKD2, RESP18, MNX1, KLF2, CDH5, FAT3, TRPC6, PLXNC1, SLC19A1, KLF11,
FOXF2, CXCL14, SGCG, MYC, SCRT1, TPTE2, NLRP4, PRAMEF2, ZNF727, TRIM49C, CTDSP2, TNR, SLC44A5, PAX5, DMBX1, NKAIN1, FOXE1, MTUS2, MSX1, ABCC9, DLX5, SLCO3A1, MUC5B, FCGBP, NR2F2,
TRIML1, TCF21, PMEL, BCL11A, SIX1, PDE4D, GATD3, SLC22A2, SMARCA2, NLRP11, KHDC1L, DDR2, KIF26B, EN1, LRP1B, CELF2, DAB1, RYR1, GABRA5, GCNT3, UBA2, CTNNA3, NFIC, ANO4, CASP14,
GNPDA1, DLX3, PCDH8, HOXC12, SCARF2, SIX3, SMAD7, ZNF679, ARHGAP42, BPIFA3, FRG2, ST18, COLEC11, NR5A1, NLGN1, ADH7, CAMTA1, CREB5, TMEM72, PCDHGA5, EBF3, SHANK2, ADAM18, ETS1, UNC13C,
FOXR1, SGK1, RPTOR, POM121L12, GRID1, RUNX1, DUXA, KCNG2, OR1F1, OR2Y1, ZNF92, ZNF536, NLRP13, NLRP8, PLXNA4, CHST8, CACNA1B, DPP10, PAX3, COL3A1, NPPC, LOXL2, SPRR1B, LCE6A, HOOK1,
CACNA1A, DYNC1I1, ZSCAN5B, PGBD5, SMAD6, MMP13, AVPR1A, TENM2, ESRRB, SP8, ZSWIM6, IRF4, MSX2, KLF5, KCNK9, NEURL1, IER3, CD70, PAEP, CYP2A13, LCE1A, CTIF, LCE2A, PRAMEF9, GDF15,
MAP2K3, DNPEP, KCNQ2, CLVS1, ABCA1, LPAR1, DPP6, ADAP1, PPP1R17, FOXP1, BHLHE41, GABRB3, NLRP2, ZBTB32, SHANK1, FGF3, DLEC1, BMPER, NTM, CYP1A1, MMP3, POPDC1, TLE6, CACNG5, FOXN3,
DNAH5, SLC30A8, ENPP2, SLC45A4, KLRG1, SOAT2, EPAS1, PROC, DMRT3, DMRT1, SLC22A11, KLK2, CEACAM6, ZNF479, ELF4, SLC39A3, CDH19, FMN1, SNAI1, ZFHX4, HEY1, SPRR4, NEUROG2, MELTF, GRIK3,
RAP1GAP, PLB1, GRXCR1, NLRP6, FLT1, HOXA4, ATOH1, CCND2, PCSK6, HIF3A, DPF1, MKRN3, WNT11, GP2, FAT1, DRD2, MMP25, TMED1, DPYSL2, XK, LGALS12, C1QTNF1
